Relations of Homo sapiens RBM11 in curated interaction databases, through Pathway Commons

RBM11 interacts with ACE2 (BioGRID) [PMID 34709727]; ACOT1 (IntAct) [PMID 35914814]; ACTR3 (BioGRID) [PMID 34079125]; AGPS (BioGRID) [PMID 34079125]; AKAP1 (BioGRID) [PMID 34079125]; APP (BioGRID) [PMID 21244100]; ASH2L (BioGRID) [PMID 34079125]; ATG16L1 (BioGRID) [PMID 37689310]; ATIC (IntAct) [PMID 35914814]; ATOSB (IntAct/BioGRID) [PMID 32296183]; ATRX (IntAct) [PMID 35914814]; AURKAIP1 (IntAct/BioGRID) [PMID 29568061]; BHLHE40 (IntAct) [PMID 35914814]; CCNF (BioGRID) [PMID 33729478]; CENPA (BioGRID) [PMID 34079125]; CEP85 (IntAct) [PMID 35914814]; CERCAM (IntAct) [PMID 35914814]; CHCHD1 (BioGRID) [PMID 32877691]; CHCHD3 (IntAct) [PMID 35914814]; CHD6 (IntAct) [PMID 35914814]; CIAO1 (BioGRID) [PMID 37689310]; CNTNAP1 (IntAct) [PMID 35914814]; COP1 (BioGRID) [PMID 37689310]; COPA (IntAct) [PMID 35914814]; COX4I1 (IntAct/BioGRID) [PMID 29568061].
RBM11 interacts with CRYAB (IntAct) [PMID 35914814]; CTSB (BioGRID) [PMID 34709727]; CTSL (BioGRID) [PMID 34709727]; CTSS (BioGRID) [PMID 34709727]; CYP2C9 (BioGRID) [PMID 34079125]; DALRD3 (IntAct) [PMID 35914814]; DAZAP2 (IntAct/BioGRID) [PMID 21516116, 35914814]; DCAF4 (BioGRID) [PMID 37689310]; DCAF6 (BioGRID) [PMID 37689310]; DCAF7 (BioGRID) [PMID 37689310]; DCAF8 (IntAct) [PMID 35914814]; DDB2 (BioGRID) [PMID 37689310]; DDX27 (IntAct) [PMID 35914814]; DDX6 (IntAct/BioGRID) [PMID 32296183]; DHX40 (BioGRID) [PMID 34079125]; DIRAS3 (BioGRID) [PMID 34079125]; DPP4 (BioGRID) [PMID 34709727]; DST (IntAct) [PMID 35914814]; DTX2 (IntAct/BioGRID) [PMID 32296183]; EDIL3 (IntAct) [PMID 35914814]; EED (BioGRID) [PMID 37689310]; EGR2 (IntAct) [PMID 32814053]; EIF6 (BioGRID) [PMID 34079125]; ELF1 (IntAct/BioGRID) [PMID 35140242]; ENKD1 (IntAct/BioGRID) [PMID 32296183].
RBM11 interacts with ERCC8 (BioGRID) [PMID 37689310]; ETV6 (IntAct/BioGRID) [PMID 35140242]; ETV7 (IntAct/BioGRID) [PMID 35140242]; FLNA (IntAct) [PMID 32814053]; FLT1 (IntAct/BioGRID) [PMID 35384245]; FLT3 (IntAct/BioGRID) [PMID 35384245]; FN3K (IntAct) [PMID 35914814]; GABPB1 (IntAct/BioGRID) [PMID 25416956]; GADD45GIP1 (IntAct/BioGRID) [PMID 32296183]; GLIS2 (IntAct/BioGRID) [PMID 32296183]; GNB2 (BioGRID) [PMID 37689310]; GOLGA2 (BioGRID) [PMID 34079125]; GPATCH2L (IntAct/BioGRID) [PMID 32296183]; GRWD1 (BioGRID) [PMID 37689310]; H3-3A (BioGRID) [PMID 36089195]; H3-3B (BioGRID) [PMID 36089195]; HDAC1 (BioGRID) [PMID 34709266]; HERPUD2 (IntAct) [PMID 35914814]; HMG20A (IntAct) [PMID 35914814]; HSPA1A (BioGRID) [PMID 32687490]; HSPA1B (BioGRID) [PMID 32687490]; HSPA7 (BioGRID) [PMID 32687490]; HSPA8 (BioGRID) [PMID 32687490]; HTRA2 (IntAct) [PMID 32814053]; HTT (IntAct) [PMID 32814053].
RBM11 interacts with JPH3 (IntAct) [PMID 32814053]; KDM1A (BioGRID) [PMID 34709266]; KLF5 (IntAct/BioGRID) [PMID 35140242]; KLHL13 (BioGRID) [PMID 33961781]; KLHL22 (BioGRID) [PMID 33961781]; KLHL9 (BioGRID) [PMID 33961781]; LMNB1 (BioGRID) [PMID 34079125]; LRP1 (IntAct) [PMID 35914814]; LYN (BioGRID) [PMID 23503679]; MADD (IntAct) [PMID 35914814]; MAN1A2 (IntAct) [PMID 35914814]; MAT2A (IntAct) [PMID 32814053]; MECOM (BioGRID) [PMID 23858473]; MED13L (IntAct) [PMID 35914814]; MED4 (IntAct/BioGRID) [PMID 25281560]; METAP1 (IntAct) [PMID 35914814]; MTREX (BioGRID) [PMID 26186194, 33961781]; MYG1 (IntAct) [PMID 32814053]; MYO15B (BioGRID) [PMID 32296183]; NAA40 (BioGRID) [PMID 33916271]; NCBP3 (BioGRID) [PMID 34079125]; NDUFV2 (IntAct) [PMID 32814053]; NEFL (IntAct) [PMID 35914814]; NLE1 (BioGRID) [PMID 37689310]; NMT2 (IntAct) [PMID 35914814].
RBM11 interacts with NOP56 (BioGRID) [PMID 34079125]; NOS3 (IntAct) [PMID 32814053]; NPM1 (BioGRID) [PMID 34079125]; NR3C1 (BioGRID) [PMID 31182584]; NUP43 (BioGRID) [PMID 37689310]; PCBP1 (IntAct/BioGRID/HPRD) [PMID 16713569]; PCM1 (IntAct) [PMID 35914814]; PCYT1A (IntAct) [PMID 35914814]; PDHB (IntAct) [PMID 35914814]; PFN1 (BioGRID) [PMID 34079125]; PHF21A (BioGRID) [PMID 34709266]; PIAS4 (IntAct) [PMID 32814053]; PIBF1 (BioGRID) [PMID 32296183]; PLCG1 (IntAct) [PMID 35914814]; PLEKHB1 (IntAct) [PMID 35914814]; POLG (IntAct) [PMID 35914814]; POLR1E (BioGRID) [PMID 34079125]; PRPH (IntAct) [PMID 32814053]; PRRC2A (IntAct) [PMID 35914814]; PSMD4 (IntAct) [PMID 35914814]; PYCR2 (BioGRID) [PMID 33961781]; QKI (IntAct/BioGRID) [PMID 25416956]; RAB2A (BioGRID) [PMID 34079125]; RAB5C (BioGRID) [PMID 34079125]; RARA (BioGRID) [PMID 34079125].
RBM11 interacts with RBBP7 (BioGRID) [PMID 37689310]; RBFOX3 (IntAct) [PMID 35914814]; RBM7 (BioGRID) [PMID 33961781]; RCOR1 (BioGRID) [PMID 34709266]; RHOBTB2 (BioGRID) [PMID 31871319]; RHOXF2 (IntAct/BioGRID/HPRD) [PMID 16189514]; RNF38 (IntAct) [PMID 35914814]; RPUSD4 (BioGRID) [PMID 32877691]; SAXO4 (IntAct/BioGRID) [PMID 32296183]; SCNM1 (IntAct/BioGRID) [PMID 32296183]; SCYL2 (IntAct) [PMID 35914814]; SEC61B (BioGRID) [PMID 34079125]; SEPTIN10 (BioGRID) [PMID 34079125]; SF3B2 (IntAct/BioGRID) [PMID 26186194, 33961781, 35914814]; SLC4A1AP (IntAct/BioGRID) [PMID 26186194, 28514442, 33961781]; SLIRP (BioGRID) [PMID 32877691]; SMG7 (BioGRID) [PMID 29395067]; SNCA (IntAct) [PMID 32814053]; SNRNP40 (BioGRID) [PMID 37689310]; SNRNP70 (IntAct) [PMID 35914814]; SNRPA (IntAct/BioGRID) [PMID 32296183]; SNRPC (IntAct/BioGRID) [PMID 25416956]; SP7 (IntAct/BioGRID) [PMID 35140242]; SPRED1 (IntAct) [PMID 35914814]; SRRT (BioGRID) [PMID 33961781].
RBM11 interacts with STAMBP (IntAct) [PMID 35914814]; TFRC (BioGRID) [PMID 34709727]; THOC1 (BioGRID) [PMID 29395067]; TLE3 (BioGRID) [PMID 37689310]; TOP3B (BioGRID) [PMID 34709727]; TRPC4AP (BioGRID) [PMID 37689310]; TTC33 (BioGRID) [PMID 26186194]; TUBB4A (IntAct) [PMID 35914814]; U2AF2 (IntAct/BioGRID) [PMID 32296183]; USP7 (BioGRID) [PMID 26186194, 33961781]; UTP4 (BioGRID) [PMID 34079125]; VIM (IntAct) [PMID 35914814]; VPS33A (BioGRID) [PMID 29778605]; WDR82 (BioGRID) [PMID 37689310]; WDTC1 (BioGRID) [PMID 37689310]; ZC3H18 (BioGRID) [PMID 29298432, 33961781]; ZCCHC8 (IntAct/BioGRID) [PMID 26186194, 28514442, 33961781, 35914814]; ZFHX3 (IntAct/BioGRID) [PMID 32296183]; ZKSCAN5 (IntAct) [PMID 35914814]; ZMYND10 (IntAct/BioGRID) [PMID 32296183]; ZNF189 (IntAct) [PMID 35914814]; ZNF214 (IntAct) [PMID 35914814]; ZNF251 (IntAct) [PMID 35914814]; ZNF302 (IntAct) [PMID 35914814]; ZNF329 (IntAct) [PMID 35914814].
RBM11 interacts with ZNF414 (IntAct/BioGRID) [PMID 32296183]; ZNF606 (IntAct) [PMID 35914814]; ZNF7 (IntAct) [PMID 35914814]; ZNF774 (IntAct/BioGRID) [PMID 25416956]; ZNF83 (IntAct) [PMID 35914814].